# U5 snRNP

Organism: Saccharomyces cerevisiae S288C
Source: Gene Ontology annotations
Aspect: cellular component
Evidence codes: IBA biological aspect of ancestor; IDA direct assay; IEA electronic annotation; IPI physical interaction; NAS non-traceable author statement

A ribonucleoprotein complex that contains small nuclear RNA U5, a heptameric ring of Sm proteins, as well as several proteins that are unique to the U5 snRNP, most of which remain associated with the U5 snRNA both while the U5 snRNP is free or assembled into a series of spliceosomal complexes.

Genes annotated directly (18):
- PRP28 (mRNA splicing protein PRP28): part of, IDA PMID:11720284; NAS PMID:11720284
- SME1 (mRNA splicing protein SME1): part of, NAS PMID:10377396; IDA PMID:11720284; NAS PMID:11720284; IDA PMID:11720285; 2 more
- SMX2 (mRNA splicing protein SMX2): part of, NAS PMID:10377396; IDA PMID:11720284; NAS PMID:11720284; IDA PMID:11720285; 2 more
- SMX3 (mRNA splicing protein SMX3): part of, NAS PMID:10377396; IDA PMID:11720284; NAS PMID:11720284; IDA PMID:11720285; 1 more
- SMD1 (mRNA splicing protein SMD1): part of, NAS PMID:10377396; IDA PMID:11720284; NAS PMID:11720284; IDA PMID:11720285; 2 more
- SMD2 (mRNA splicing protein SMD2): part of, NAS PMID:10377396; IDA PMID:11720284; NAS PMID:11720284; IDA PMID:11720285; 3 more
- SNU114 (U5 snRNP GTPase SNU114): part of, IDA PMID:11720284; NAS PMID:11720284; IDA PMID:11720285; IPI PMID:11720285; 1 more
- AAR2 (U5 snRNP complex subunit AAR2): part of, IDA PMID:11720285; IPI PMID:11720285; IBA
- SMD3 (mRNA splicing protein SMD3): part of, NAS PMID:10377396; IDA PMID:11720284; NAS PMID:11720284; IDA PMID:11720285; 2 more
- SMB1 (mRNA splicing protein SMB1): part of, NAS PMID:10377396; IDA PMID:11720284; NAS PMID:11720284; IDA PMID:11720285; 2 more
- PRP8 (U4/U6-U5 snRNP complex subunit PRP8): part of, IDA PMID:11720284; NAS PMID:11720284; IDA PMID:11720285; IPI PMID:11720285; 3 more
- SNR7-L (ncRNA): part of, IDA PMID:11720284; IEA
- DIB1 (U4/U6-U5 snRNP complex subunit DIB1): part of, IDA PMID:11720284; NAS PMID:11720284; IBA
- SNR7-S (ncRNA): part of, IDA PMID:11720284; IEA
- PRP18 (mRNA splicing protein PRP18): part of, IDA PMID:8474454; IBA
- PRP6 (U4/U6-U5 snRNP complex subunit PRP6): part of, NAS PMID:11720284
- LIN1 (U5 snRNP complex subunit LIN1): part of, IDA PMID:11720284; NAS PMID:11720284; IEA; IBA
- BRR2 (ATP-dependent RNA helicase BRR2): part of, IDA PMID:11720284; NAS PMID:11720284; IEA

Identifier: GO:0005682
Synonyms: snRNP U5
Parent terms: is a spliceosomal snRNP complex
